# childhood pilocytic astrocytoma

Organism: Rattus norvegicus
Source: Alliance of Genome Resources disease annotations
Evidence codes: IEA electronic annotation

A pilocytic astrocytoma that occurs during childhood.

Associated genes (1):
- Mapk1 (mitogen activated protein kinase 1): marker via orthology, IEA based on MAPK1 (Hsa)

Identifier: DOID:6812
Synonyms: pediatric pilocytic astrocytoma
Parent terms: is a pilocytic astrocytoma
